Curated Gene Ontology annotations of one organism
Evidence codes: ISS sequence or structural similarity

extracellular region (cellular component, GO:0005576)
- I0CME8 (Hyaluronidase conohyal-Ad1): located in, ISS

hyalurononglucosaminidase activity (molecular function, GO:0004415)
- I0CME8: enables, ISS

venom-mediated disruption of extracellular matrix in another organism (biological process, GO:0044523)
- I0CME8: involved in, ISS

Organism: Conus adamsonii
